# Bart-Pumphrey syndrome

Organism: Rattus norvegicus
Source: Rat Genome Database disease ontology annotations
Evidence codes: ISO sequence orthology

A syndrome that is characterized by leukonychia, wart-like skin growths, palmoplantar keratoderma and hearing loss, has material basis in heterozygous mutation in the GJB2 gene on chromosome 13q12.

Genes annotated directly (1):
- Gjb2 (gap junction protein, beta 2): ISO from CTD; ISO from OMIM; ISO from ClinVar PMID:10049954; 2 more

Identifier: DOID:0050658
Synonyms: BAPS; knuckle pads, leukonychia, and sensorineural deafness; knuckle pads, leukonychia, deafness, and keratosis palmoplantaris
Parent terms: is a autosomal dominant disease; is a sensorineural hearing loss; is a syndrome; is a palmoplantar keratosis; is a Multiple Abnormalities
